Organism: Macaca mulatta
Source: Gene Ontology annotations
Aspect: biological process
Evidence codes: IEA electronic annotation

Genes annotated directly: involved in, IEA (14):
TMEM107 SALL1 TBX2 NOG WNT7A OSR1 SHH INTU ECE1 TBX3 PRICKLE1 HDAC1 MAP3K20 WDPCP

Further genes annotated to more specific terms (1):
MSX1

GO term: embryonic digit morphogenesis
The process, occurring in the embryo, by which the anatomical structures of the digit are generated and organized. A digit is one of the terminal divisions of an appendage, such as a finger or toe.
Identifier: GO:0042733
Parent terms: is a embryonic morphogenesis; part of embryonic limb morphogenesis
Child terms with annotated genes: embryonic nail plate morphogenesis (2)
